microRNA set: RP11-90P13.1
Species: Homo sapiens
Database: miEAA, NPInter mature

microRNAs (4):
- hsa-miR-1197
- hsa-miR-1224-3p
- hsa-miR-184
- hsa-miR-7-2-3p
